Organism: Sus scrofa
Source: Gene Ontology annotations
Aspect: biological process
Evidence codes: IBA biological aspect of ancestor; IEA electronic annotation

Genes annotated directly (1):
- TAC1 (tachykinin precursor 1): involved in, IEA; IBA

Genes annotated directly: involved in, IEA (5):
- TAC3 (tachykinin precursor 3)
- TACR1
- GRK5 (G protein-coupled receptor kinase 5)
- GRK2 (G protein-coupled receptor kinase 2)
- TACR2

Further genes annotated to more specific terms (2):
- TACR3
- GNAQ (G protein subunit alpha q)

GO term: tachykinin receptor signaling pathway
A G protein-coupled receptor signaling pathway initiated by tachykinin binding to its receptor on the surface of a target cell, and ending with the regulation of a downstream cellular process. Tachykinin is a short peptide with the terminal sequence (Phe-X-Gly-Leu-Met-NH2).
Identifier: GO:0007217
Synonyms: tachykinin signalling pathway
Parent terms: is a G protein-coupled receptor signaling pathway
Child terms with annotated genes: phospholipase C-activating tachykinin receptor signaling pathway (4)
